Fc-gamma receptor signaling pathway
Mus musculus, Gene Ontology annotations

The series of molecular signals initiated by the binding of the Fc portion of immunoglobulin G (IgG) to an Fc-gamma receptor on the surface of a target cell, and ending with the regulation of a downstream cellular process, e.g. transcription. The Fc portion of an immunoglobulin is its C-terminal constant region.

Identifier: GO:0038094
Synonyms: Fc-gamma receptor signalling pathway
Parent terms: is a Fc receptor signaling pathway
Child terms with annotated genes: Fc-gamma receptor signaling pathway involved in phagocytosis (4)
Aspect: biological process
Evidence codes: IBA biological aspect of ancestor; IDA direct assay; IEA electronic annotation; IMP mutant phenotype; ISO sequence orthology

Genes annotated directly (7):
- Oscar (osteoclast associated receptor): acts upstream of or within, IMP PMID:21841309
- Clec4e (C-type lectin domain family 4, member e): acts upstream of or within, IDA PMID:23602766
- Clec4d (C-type lectin domain family 4, member d): acts upstream of or within, IDA PMID:23602766
- Siglech (sialic acid binding Ig-like lectin H): involved in, ISO
- Cd247 (CD247 antigen): involved in, ISO
- Fcer1g (Fc receptor, IgE, high affinity I, gamma polypeptide): acts upstream of or within, IDA PMID:23602766 | involved in, IBA
- Lck (lck proto-oncogene, Src family tyrosine kinase): involved in, IEA; ISO

Genes annotated directly: involved in, IEA (4):
- Fcgr1 (Fc receptor, IgG, high affinity I)
- Fcgr2b (Fc receptor, IgG, low affinity IIb)
- Fcgr3 (Fc receptor, IgG, low affinity III)
- Fcgr4 (Fc receptor, IgG, low affinity IV)

Further genes annotated to more specific terms (4):
- Fcer2a (Fc receptor, IgE, low affinity II, alpha polypeptide)
- Ifng (interferon gamma)
- Myo1g (myosin IG)
- Nos2 (nitric oxide synthase 2, inducible)
